Organism: Mus musculus
Source: Rat Genome Database disease ontology annotations
Evidence codes: IEP expression pattern; ISO sequence orthology

Genes annotated directly (10):
- Ifnl2 (interferon lambda 2): treatment, ISO PMID:25130512
- H2-Eb1 (histocompatibility 2, class II antigen E beta): susceptibility, ISO PMID:11302974
- Maoa (monoamine oxidase A): ISO from CTD PMID:15025246
- H2-Ab1 (histocompatibility 2, class II antigen A, beta 1): susceptibility, ISO PMID:11302974
- Tspo (translocator protein): ISO from CTD PMID:15025246
- Tnfrsf1a (tumor necrosis factor receptor superfamily, member 1a): treatment, ISO PMID:23874752
- Ifnl3 (interferon lambda 3): treatment, ISO PMID:25130512
- Abcb4 (ATP-binding cassette, sub-family B member 4): ISO from CTD PMID:22022477
- Lep (leptin): IEP PMID:9640405
- Nos1 (nitric oxide synthase 1, neuronal): ISO from CTD PMID:15025246

Disease: End Stage Liver Disease
Final stage of a liver disease when the liver failure is irreversible and LIVER TRANSPLANTATION is needed.
Identifier: DOID:9007996
Synonyms: Chronic Liver Failure; Chronic Liver Failures
Parent terms: is a Liver Failure
